Organism: Homo sapiens
Source: GenCC gene-disease validity submissions

Genes (1):
- PANK4 (pantothenate kinase 4 (inactive)): limited (unknown, Labcorp Genetics (formerly Invitae)) PMID:30585370; moderate (autosomal dominant, PanelApp Australia) PMID:30585370

Disease: cataract 49
Identifier: MONDO:0030465
